Organism: Homo sapiens
Source: LncTarD

Positively regulated targets (2):
- SEMA3B (semaphorin 3B): Gastric cardia adenocarcinoma, interact with protein, cell proliferation(-);cell migration(-);cell invasion(-); Esophagus squamous cell carcinoma, cell viability(-);cell invasion(-); PMID 30656427, 30915595
- PTEN (phosphatase and tensin homolog): Hepatocellular carcinoma, ceRNA(miR-718), cell proliferation(-); PMID 31251699

Regulator (lncRNA or gene): SEMA3B-AS1 (SEMA3B antisense RNA 1)
